Gene list: Fetal Development-L2-Thymus-Thymocytes
Species: Homo sapiens
Database: Enrichr library Azimuth 2023
Set type: marker genes of a cell type
Resource: https://azimuth.hubmapconsortium.org/

Genes (9):
- ARHGAP15 (Rho GTPase activating protein 15)
- BCL11B (BCL11 transcription factor B)
- CALN1 (calneuron 1)
- IKZF2 (IKAROS family zinc finger 2)
- RUNX1 (RUNX family transcription factor 1)
- SATB1 (SATB homeobox 1)
- TCF7 (transcription factor 7)
- TFDP2 (transcription factor Dp-2)
- THEMIS (thymocyte selection associated)
